Organism: Homo sapiens
Source: Human Phenotype Ontology gene annotations

Genes with this phenotype in their diseases (48):
- ARHGAP31 (Rho GTPase activating protein 31): Adams-Oliver syndrome (ORPHA:974, occasional)
- ACVRL1 (activin A receptor like type 1): Hereditary hemorrhagic telangiectasia (ORPHA:774, occasional)
- FARSB (phenylalanyl-tRNA synthetase subunit beta): Rajab interstitial lung disease with brain calcifications 1 (OMIM:613658, 1/1)
- GDF2 (growth differentiation factor 2): Hereditary hemorrhagic telangiectasia (ORPHA:774, occasional)
- RBPJ (recombination signal binding protein for immunoglobulin kappa J region): Adams-Oliver syndrome (ORPHA:974, occasional)
- DCDC2 (doublecortin domain containing 2): Senior-Boichis syndrome (ORPHA:84081, occasional)
- JAK2 (Janus kinase 2): Budd-Chiari syndrome (ORPHA:131, frequent)
- EOGT (EGF domain specific O-linked N-acetylglucosamine transferase): Adams-Oliver syndrome (ORPHA:974, occasional)
- GIMAP5 (GTPase, IMAP family member 5): portal hypertension, noncirrhotic, 2 (OMIM:619463, 7/9)
- GNB2 (G protein subunit beta 2): neurodevelopmental disorder with hypotonia and dysmorphic facies (OMIM:619503, 1/12)
- DGUOK (deoxyguanosine kinase): portal hypertension, noncirrhotic (OMIM:617068, 7/8)
- MMEL1 (membrane metalloendopeptidase like 1): Primary biliary cholangitis (ORPHA:186, occasional)
- COG6 (component of oligomeric golgi complex 6): COG6-congenital disorder of glycosylation (OMIM:614576, 1/9)
- MED12 (mediator complex subunit 12): cholestasis-pigmentary retinopathy-cleft palate syndrome (OMIM:301068, 1/4)
- ATP7B (ATPase copper transporting beta): Wilson disease (OMIM:277900)
- ENG (endoglin): Hereditary hemorrhagic telangiectasia (ORPHA:774, occasional)
- IL12RB1 (interleukin 12 receptor subunit beta 1): Primary biliary cholangitis (ORPHA:186, occasional)
- STN1 (STN1 subunit of CST complex): cerebroretinal microangiopathy with calcifications and cysts 2 (OMIM:617341, 2/2)
- ARID2 (AT-rich interaction domain 2): Coffin-Siris syndrome 6 (OMIM:617808, 1/1)
- GBA1 (glucosylceramidase beta 1): Gaucher disease-ophthalmoplegia-cardiovascular calcification syndrome (ORPHA:2072, very rare)
- GBE1 (1,4-alpha-glucan branching enzyme 1): glycogen storage disease due to glycogen branching enzyme deficiency (OMIM:232500)
- KRT18 (keratin 18): cirrhosis, familial (OMIM:215600, 1/1)
- SLC30A10 (solute carrier family 30 member 10): Cirrhosis-dystonia-polycythemia-hypermanganesemia syndrome (ORPHA:309854, frequent)
- CBS (cystathionine beta-synthase): Homocystinuria due to cystathionine beta-synthase deficiency (ORPHA:394, occasional)
- LIPA (lipase A, lysosomal acid type): Wolman disease (ORPHA:75233, occasional); lysosomal acid lipase deficiency (OMIM:278000, 1/1); Cholesteryl ester storage disease (ORPHA:75234, occasional)
- DLL4 (delta like canonical Notch ligand 4): Adams-Oliver syndrome 6 (OMIM:616589, 1/23); Adams-Oliver syndrome (ORPHA:974, occasional)
- POU2AF1 (POU class 2 homeobox associating factor 1): Primary biliary cholangitis (ORPHA:186, occasional)
- SMAD4 (SMAD family member 4): Hereditary hemorrhagic telangiectasia (ORPHA:774, occasional)
- PHKA2 (phosphorylase kinase regulatory subunit alpha 2): Glycogen storage disease due to liver phosphorylase kinase deficiency (ORPHA:264580, very rare)
- TMEM67 (transmembrane protein 67): COACH syndrome 1 (OMIM:216360, 3/12); Senior-Boichis syndrome (ORPHA:84081, occasional)
- KIF3B (kinesin family member 3B): retinitis pigmentosa 89 (OMIM:618955, 1/6)
- DZIP1L (DAZ interacting zinc finger protein 1 like): Autosomal recessive polycystic kidney disease (ORPHA:731, frequent)
- F5 (coagulation factor V): Budd-Chiari syndrome (ORPHA:131, frequent)
- DOCK6 (dedicator of cytokinesis 6): Adams-Oliver syndrome (ORPHA:974, occasional)
- NOTCH1 (notch receptor 1): Adams-Oliver syndrome 5 (OMIM:616028, occasional); Adams-Oliver syndrome (ORPHA:974, occasional)
- IFT56 (intraflagellar transport 56): biliary, renal, neurologic, and skeletal syndrome (OMIM:619534, 1/6)
- SPIB (Spi-B transcription factor): Primary biliary cholangitis (ORPHA:186, occasional)
- PHKG2 (phosphorylase kinase catalytic subunit gamma 2): Glycogen storage disease due to liver phosphorylase kinase deficiency (ORPHA:264580, very rare)
- POT1 (protection of telomeres 1): pulmonary fibrosis and/or bone marrow failure syndrome, telomere-related, 8 (OMIM:620367, 1/1)
- TNFSF15 (TNF superfamily member 15): Primary biliary cholangitis (ORPHA:186, occasional)
- PKHD1 (PKHD1 ciliary IPT domain containing fibrocystin/polyductin): polycystic kidney disease 4 (OMIM:263200, 2/16); Caroli disease (ORPHA:53035, occasional); Autosomal recessive polycystic kidney disease (ORPHA:731, frequent)
- IRF5 (interferon regulatory factor 5): Primary biliary cholangitis (ORPHA:186, occasional)
- TNPO3 (transportin 3): Primary biliary cholangitis (ORPHA:186, occasional)
- ALMS1 (ALMS1 centrosome and basal body associated protein): Alström syndrome (ORPHA:64, occasional)
- KIF12 (kinesin family member 12): cholestasis, progressive familial intrahepatic, 8 (OMIM:619662, 1/4)
- ADA2 (adenosine deaminase 2): deficiency of adenosine deaminase 2 (OMIM:615688, 1/5)
- CALR (calreticulin): Budd-Chiari syndrome (ORPHA:131, frequent)
- IL12A (interleukin 12A): Primary biliary cholangitis (ORPHA:186, occasional)

Genes in whose patients this phenotype was looked for and not seen (1):
- PTCRA (pre T cell antigen receptor alpha): immunodeficiency 126, susceptibility to (OMIM:620931, 0/1)

Phenotype: Esophageal varix
Extreme dilation of the submucusoal veins in the lower portion of the esophagus.
Identifier: HP:0002040
Synonyms: Enlarged vein in esophagus; Enlarged vein in oesophagus
Parent terms: is a Abnormal esophagus morphology
